microRNA set: Kpna1
Species: Mus musculus
Database: miEAA, miRTarBase mature

microRNAs (5):
- mmu-let-7b-5p
- mmu-miR-15a-5p
- mmu-miR-223-3p
- mmu-miR-3065-5p
- mmu-miR-340-5p
